# Cerebellar neoplasms

Organism: Homo sapiens
Source: miEAA, MNDR precursor

microRNAs (412):
hsa-let-7b, hsa-let-7c, hsa-let-7d, hsa-let-7e, hsa-let-7g, hsa-let-7i, hsa-mir-100, hsa-mir-106a, hsa-mir-106b, hsa-mir-107, hsa-mir-10a, hsa-mir-10b, hsa-mir-1179, hsa-mir-1180, hsa-mir-1181, hsa-mir-1183, hsa-mir-1202, hsa-mir-1207, hsa-mir-122, hsa-mir-1224, hsa-mir-1227, hsa-mir-1228, hsa-mir-1229, hsa-mir-1231, hsa-mir-1234,
hsa-mir-1236, hsa-mir-1245a, hsa-mir-1245b, hsa-mir-1246, hsa-mir-1247, hsa-mir-1249, hsa-mir-1256, hsa-mir-1258, hsa-mir-125a, hsa-mir-126, hsa-mir-1260a, hsa-mir-1266, hsa-mir-127, hsa-mir-1271, hsa-mir-1273c, hsa-mir-1275, hsa-mir-1286, hsa-mir-1287, hsa-mir-1290, hsa-mir-1293, hsa-mir-1296, hsa-mir-1297, hsa-mir-1299, hsa-mir-1301, hsa-mir-1303,
hsa-mir-1305, hsa-mir-130a, hsa-mir-130b, hsa-mir-132, hsa-mir-1322, hsa-mir-1323, hsa-mir-133b, hsa-mir-134, hsa-mir-135b, hsa-mir-136, hsa-mir-139, hsa-mir-140, hsa-mir-141, hsa-mir-142, hsa-mir-143, hsa-mir-144, hsa-mir-145, hsa-mir-1469, hsa-mir-146a, hsa-mir-146b, hsa-mir-1471, hsa-mir-147a, hsa-mir-147b, hsa-mir-148a, hsa-mir-148b,
hsa-mir-149, hsa-mir-150, hsa-mir-151a, hsa-mir-151b, hsa-mir-152, hsa-mir-154, hsa-mir-155, hsa-mir-15a, hsa-mir-15b, hsa-mir-17, hsa-mir-181c, hsa-mir-181d, hsa-mir-182, hsa-mir-1827, hsa-mir-183, hsa-mir-185, hsa-mir-186, hsa-mir-187, hsa-mir-188, hsa-mir-18a, hsa-mir-18b, hsa-mir-1909, hsa-mir-190a, hsa-mir-190b, hsa-mir-191,
hsa-mir-1915, hsa-mir-192, hsa-mir-193a, hsa-mir-193b, hsa-mir-195, hsa-mir-196b, hsa-mir-197, hsa-mir-198, hsa-mir-199b, hsa-mir-19a, hsa-mir-200a, hsa-mir-200b, hsa-mir-200c, hsa-mir-202, hsa-mir-204, hsa-mir-205, hsa-mir-208a, hsa-mir-208b, hsa-mir-20a, hsa-mir-20b, hsa-mir-21, hsa-mir-210, hsa-mir-211, hsa-mir-2110, hsa-mir-212,
hsa-mir-214, hsa-mir-215, hsa-mir-216a, hsa-mir-216b, hsa-mir-217, hsa-mir-22, hsa-mir-221, hsa-mir-222, hsa-mir-223, hsa-mir-224, hsa-mir-2355, hsa-mir-23a, hsa-mir-23b, hsa-mir-25, hsa-mir-26b, hsa-mir-27a, hsa-mir-27b, hsa-mir-28, hsa-mir-2861, hsa-mir-296, hsa-mir-297, hsa-mir-298, hsa-mir-299, hsa-mir-29a, hsa-mir-29c,
hsa-mir-300, hsa-mir-301a, hsa-mir-301b, hsa-mir-302a, hsa-mir-302b, hsa-mir-302c, hsa-mir-302d, hsa-mir-302e, hsa-mir-302f, hsa-mir-30a, hsa-mir-30b, hsa-mir-30d, hsa-mir-30e, hsa-mir-31, hsa-mir-3148, hsa-mir-3151, hsa-mir-3163, hsa-mir-3186, hsa-mir-3196, hsa-mir-32, hsa-mir-320a, hsa-mir-320e, hsa-mir-323a, hsa-mir-323b, hsa-mir-324,
hsa-mir-325, hsa-mir-326, hsa-mir-328, hsa-mir-330, hsa-mir-331, hsa-mir-335, hsa-mir-337, hsa-mir-338, hsa-mir-339, hsa-mir-33a, hsa-mir-33b, hsa-mir-340, hsa-mir-342, hsa-mir-345, hsa-mir-346, hsa-mir-34a, hsa-mir-34b, hsa-mir-34c, hsa-mir-361, hsa-mir-362, hsa-mir-363, hsa-mir-365a, hsa-mir-365b, hsa-mir-367, hsa-mir-369,
hsa-mir-370, hsa-mir-371a, hsa-mir-372, hsa-mir-373, hsa-mir-374a, hsa-mir-374b, hsa-mir-375, hsa-mir-376b, hsa-mir-376c, hsa-mir-377, hsa-mir-378a, hsa-mir-378b, hsa-mir-378c, hsa-mir-378e, hsa-mir-378f, hsa-mir-378g, hsa-mir-378h, hsa-mir-378i, hsa-mir-379, hsa-mir-381, hsa-mir-382, hsa-mir-383, hsa-mir-384, hsa-mir-3940, hsa-mir-409,
hsa-mir-410, hsa-mir-411, hsa-mir-421, hsa-mir-422a, hsa-mir-423, hsa-mir-424, hsa-mir-425, hsa-mir-4257, hsa-mir-429, hsa-mir-4306, hsa-mir-431, hsa-mir-432, hsa-mir-433, hsa-mir-448, hsa-mir-449a, hsa-mir-449b, hsa-mir-449c, hsa-mir-450b, hsa-mir-451a, hsa-mir-451b, hsa-mir-452, hsa-mir-454, hsa-mir-455, hsa-mir-483, hsa-mir-484,
hsa-mir-485, hsa-mir-487a, hsa-mir-487b, hsa-mir-488, hsa-mir-489, hsa-mir-490, hsa-mir-491, hsa-mir-492, hsa-mir-493, hsa-mir-494, hsa-mir-495, hsa-mir-497, hsa-mir-498, hsa-mir-499a, hsa-mir-499b, hsa-mir-500a, hsa-mir-500b, hsa-mir-501, hsa-mir-502, hsa-mir-503, hsa-mir-504, hsa-mir-505, hsa-mir-506, hsa-mir-507, hsa-mir-508,
hsa-mir-510, hsa-mir-511, hsa-mir-513b, hsa-mir-513c, hsa-mir-517a, hsa-mir-517c, hsa-mir-518b, hsa-mir-518c, hsa-mir-518e, hsa-mir-518f, hsa-mir-519b, hsa-mir-519c, hsa-mir-519d, hsa-mir-519e, hsa-mir-520a, hsa-mir-520b, hsa-mir-520c, hsa-mir-520d, hsa-mir-520e, hsa-mir-520f, hsa-mir-520g, hsa-mir-520h, hsa-mir-522, hsa-mir-523, hsa-mir-524,
hsa-mir-525, hsa-mir-526b, hsa-mir-527, hsa-mir-532, hsa-mir-539, hsa-mir-542, hsa-mir-544a, hsa-mir-544b, hsa-mir-545, hsa-mir-548b, hsa-mir-548c, hsa-mir-551a, hsa-mir-552, hsa-mir-557, hsa-mir-561, hsa-mir-564, hsa-mir-567, hsa-mir-569, hsa-mir-570, hsa-mir-571, hsa-mir-572, hsa-mir-574, hsa-mir-575, hsa-mir-577, hsa-mir-582,
hsa-mir-583, hsa-mir-584, hsa-mir-589, hsa-mir-590, hsa-mir-591, hsa-mir-592, hsa-mir-593, hsa-mir-595, hsa-mir-596, hsa-mir-598, hsa-mir-599, hsa-mir-600, hsa-mir-601, hsa-mir-602, hsa-mir-603, hsa-mir-605, hsa-mir-608, hsa-mir-610, hsa-mir-611, hsa-mir-612, hsa-mir-614, hsa-mir-615, hsa-mir-616, hsa-mir-617, hsa-mir-619,
hsa-mir-621, hsa-mir-622, hsa-mir-624, hsa-mir-625, hsa-mir-627, hsa-mir-628, hsa-mir-629, hsa-mir-630, hsa-mir-632, hsa-mir-633, hsa-mir-635, hsa-mir-636, hsa-mir-637, hsa-mir-638, hsa-mir-640, hsa-mir-641, hsa-mir-642a, hsa-mir-642b, hsa-mir-646, hsa-mir-647, hsa-mir-648, hsa-mir-650, hsa-mir-652, hsa-mir-654, hsa-mir-655,
hsa-mir-657, hsa-mir-658, hsa-mir-659, hsa-mir-660, hsa-mir-661, hsa-mir-662, hsa-mir-663a, hsa-mir-663b, hsa-mir-668, hsa-mir-671, hsa-mir-675, hsa-mir-708, hsa-mir-711, hsa-mir-718, hsa-mir-744, hsa-mir-758, hsa-mir-760, hsa-mir-765, hsa-mir-766, hsa-mir-767, hsa-mir-769, hsa-mir-873, hsa-mir-874, hsa-mir-885, hsa-mir-922,
hsa-mir-92b, hsa-mir-93, hsa-mir-933, hsa-mir-935, hsa-mir-938, hsa-mir-942, hsa-mir-944, hsa-mir-95, hsa-mir-96, hsa-mir-98, hsa-mir-99a, hsa-mir-99b
